# RNA polymerase II transcription regulatory region sequence-specific DNA binding

Organism: Mus musculus
Source: Gene Ontology annotations
Aspect: molecular function
Further genes annotated only to more specific terms: 800
Evidence codes: EXP inferred from experiment; IBA biological aspect of ancestor; IDA direct assay; IEA electronic annotation; IGI genetic interaction; IMP mutant phenotype; IPI physical interaction; ISO sequence orthology; ISS sequence or structural similarity; NAS non-traceable author statement

Binding to a specific sequence of DNA that is part of a regulatory region that controls the transcription of a gene or cistron by RNA polymerase II.

Genes annotated directly (143):
- Adnp (activity-dependent neuroprotective protein): enables, IDA PMID:17222401
- Aebp1 (AE binding protein 1): enables, IDA PMID:7477299; IBA; IEA; ISO
- Alx4 (aristaless-like homeobox 4): enables, IDA PMID:9847249; IBA
- Ascl2 (achaete-scute family bHLH transcription factor 2): enables, IGI with Tcf4 (has input Sox9; has input Nr2e3; has input Myb) PMID:25620640; IMP (has input UniProtKB:Q921I2) PMID:25620640; IBA
- Ascl3 (achaete-scute family bHLH transcription factor 3): enables, IDA PMID:11784080; IBA; IEA
- Ascl4 (achaete-scute family bHLH transcription factor 4): enables, IBA; IEA
- Ascl5 (achaete-scute family bHLH transcription factor 5): enables, IBA; IEA
- Atf6 (activating transcription factor 6): enables, ISS; IEA; ISO
- Bcl6 (B cell leukemia/lymphoma 6): enables, IDA PMID:12097386
- Bcl6b (B cell CLL/lymphoma 6, member B): enables, IDA PMID:9632807
- Bcor (BCL6 interacting corepressor): enables, IDA PMID:25331958
- Bhlha15 (basic helix-loop-helix family, member a15): enables, IDA PMID:15024058; IMP PMID:15024058
- Cebpb (CCAAT/enhancer binding protein beta): enables, IEA; ISO PMID:7959007
- Chaer1 (cardiac hypertrophy associated epigenetic regulator 1): enables, IMP PMID:27618650
- Creb1 (cAMP responsive element binding protein 1): enables, IDA PMID:28763438
- Creb3 (cAMP responsive element binding protein 3): enables, ISS; ISO
- Creb3l4 (cAMP responsive element binding protein 3-like 4): enables, IDA PMID:15938716
- Crebbp (CREB binding protein): enables, IDA PMID:21402781
- Crx (cone-rod homeobox): enables, IDA PMID:20026326; ISS (occurs in retina); IEA
- Cux1 (cut-like homeobox 1): enables, IMP (occurs in cortical layer II; has input Xlr3b; has input Xlr4b; occurs in cortical layer III; has input Xlr3b) PMID:20510857; IBA
- Cux2 (cut-like homeobox 2): enables, IMP (occurs in cortical layer II; has input Xlr3b; has input Xlr4b; occurs in cortical layer III; has input Xlr3b) PMID:20510857; IBA
- Dlx1 (distal-less homeobox 1): enables, IDA PMID:14769946
- Dlx2 (distal-less homeobox 2): enables, IDA PMID:14769946
- Dmbx1 (diencephalon/mesencephalon homeobox 1): enables, IDA PMID:15890343; IBA
- Dmrt1 (doublesex and mab-3 related transcription factor 1): enables, IDA PMID:17605809
- Dmrt2 (doublesex and mab-3 related transcription factor 2): enables, IDA PMID:17605809
- E2f7 (E2F transcription factor 7): enables, IDA PMID:12893818
- Ebf4 (early B cell factor 4): enables, IMP PMID:12139918; IEA
- Egr1 (early growth response 1): enables, IDA PMID:15958557; IMP PMID:8336701; ISO; IEA
- Ehmt2 (euchromatic histone lysine N-methyltransferase 2): enables, IDA PMID:21402781
- Elf5 (E74-like factor 5): enables, IDA PMID:9840936
- Eomes (eomesodermin): enables, IDA PMID:20176728
- Epas1 (endothelial PAS domain protein 1): enables, IDA PMID:18635823; IMP PMID:18635823; IBA
- Esrrg (estrogen-related receptor gamma): enables, IDA PMID:15149736
- Ets2 (Ets proto-oncogene 2, transcription factor): enables, IDA PMID:20176728
- Etv3 (ets variant 3): enables, IDA (has input Myc) PMID:12007404
- Ferd3l (Fer3 like bHLH transcription factor): enables, IDA PMID:12217327; IBA; IEA
- Fosl1 (fos-like antigen 1): enables, IDA PMID:19289495
- Fosl2 (fos-like antigen 2): enables, IDA PMID:19289495; IEA; ISO
- Foxk1 (forkhead box K1): enables, IDA PMID:9271401
- Gata3 (GATA binding protein 3): enables, IDA (has input Zbtb7b) PMID:18776904; IDA PMID:20176728
- Gata4 (GATA binding protein 4): enables, IDA (occurs in cardiac muscle cell) PMID:16603706; IEA; ISO
- Gbx2 (gastrulation brain homeobox 2): enables, IDA (has input Robo1) PMID:23144817; IDA (has input Ush2a) PMID:23144817; IDA (has input Pcdh15) PMID:23144817; IDA (has input Notch2) PMID:23144817; 1 more
- Glis1 (GLIS family zinc finger 1): enables, IDA PMID:12042312; IEA
- Glis2 (GLIS family zinc finger 2): enables, IDA PMID:18298960; IEA
- Glis3 (GLIS family zinc finger 3): enables, IDA PMID:18298960; IEA
- Hes6 (hairy and enhancer of split 6): enables, IDA PMID:11959828
- Hes7 (hes family bHLH transcription factor 7): enables, IDA (has input Lfng) PMID:16342160
- Hesx1 (homeobox gene expressed in ES cells): enables, IDA PMID:17445765; IEA; ISO
- Hhex (hematopoietically expressed homeobox): enables, IDA PMID:16764824
- Hmx1 (H6 homeobox 1): enables, IMP PMID:10206974; IBA
- Hmx3 (H6 homeobox 3): enables, IDA PMID:10206974; IMP PMID:10206974; IBA
- Hoxb9 (homeobox B9): contributes to, IDA PMID:9079637
- Hoxd10 (homeobox D10): enables, IDA (has input Ren1) PMID:11432851
- Ikzf3 (IKAROS family zinc finger 3): enables, IDA PMID:9155026
- Irf8 (interferon regulatory factor 8): enables, IDA PMID:25331958; IEA
- Junb (jun B proto-oncogene, AP-1 transcription factor subunit): enables, IDA PMID:19289495
- Kat2b (K(lysine) acetyltransferase 2B): enables, IDA PMID:21402781
- Klf12 (Kruppel-like transcription factor 12): enables, IDA PMID:9858544
- Klf3 (Kruppel-like transcription factor 3 (basic)): enables, IDA (has input Wee1) PMID:22115574
- Klf9 (Kruppel-like transcription factor 9): enables, IDA PMID:9858544
- Lmx1a (LIM homeobox transcription factor 1 alpha): enables, IDA (part of embryonic brain development; part of midbrain development) PMID:19951692; IBA
- Lmx1b (LIM homeobox transcription factor 1 beta): enables, IDA PMID:19951692; IBA
- Mecom (MDS1 and EVI1 complex locus): enables, IMP PMID:8557637
- Mef2a (myocyte enhancer factor 2A): enables, IEA; ISS; ISO
- Mef2c (myocyte enhancer factor 2C): enables, IDA PMID:15890826; IEA; ISO
- Mga (MAX gene associated): enables, IDA PMID:10601024
- Msx1 (msh homeobox 1): enables, IDA PMID:15192231; IDA PMID:7916326; IMP PMID:8861098; IDA PMID:9369446; 1 more
- Msx2 (msh homeobox 2): enables, IMP PMID:8861098; IBA
- Mtf2 (metal response element binding transcription factor 2): enables, IDA (has input Mt1) PMID:7772254
- Mxd3 (Max dimerization protein 3): contributes to, IMP PMID:8521822
- Mxd4 (Max dimerization protein 4): contributes to, IMP PMID:8521822
- Myog (myogenin): enables, IDA PMID:19783823; IEA; ISO
- Myt1 (myelin transcription factor 1): enables, IDA PMID:17442045
- Neurod2 (neurogenic differentiation 2): enables, IDA PMID:10098882
- Nfix (nuclear factor I/X): enables, IDA PMID:9660824
- Nfkb1 (nuclear factor of kappa light polypeptide gene enhancer in B cells 1, p105): enables, IEA; ISO PMID:7959007
- Nhlh2 (nescient helix loop helix 2): enables, IDA PMID:18356286
- Nkx2-1 (NK2 homeobox 1): enables, IDA PMID:21402781; ISO; IEA; ISO PMID:23143308
- Npas4 (neuronal PAS domain protein 4): enables, IDA PMID:24201284; IBA
- Nr1d1 (nuclear receptor subfamily 1, group D, member 1): enables, IEA; ISO PMID:19955433
- Nr4a2 (nuclear receptor subfamily 4, group A, member 2): enables, IMP PMID:12122012
- Onecut3 (one cut domain, family member 3): enables, IDA PMID:11944891
- Osr2 (odd-skipped related 2): enables, IDA PMID:17547533; IBA
- Pax9 (paired box 9): enables, IMP PMID:14607846
- Pbx1 (pre B cell leukemia homeobox 1): contributes to, IEA; ISO | enables, IDA PMID:32190943
- Pknox2 (Pbx/knotted 1 homeobox 2): enables, IDA PMID:16847320
- Pou3f4 (POU domain, class 3, transcription factor 4): enables, IDA PMID:17141158
- Pou4f2 (POU domain, class 4, transcription factor 2): enables, IDA (occurs in adipose tissue; occurs in skeletal muscle tissue) PMID:26670484
- Pparg (peroxisome proliferator activated receptor gamma): enables, IDA PMID:15175325
- Prdm14 (PR domain containing 14): enables, IMP PMID:21183938; IBA
- Prrx2 (paired related homeobox 2): enables, IMP PMID:12713735
- Ptf1a (pancreas specific transcription factor, 1a): enables, IBA; IEA
- Pura (purine rich element binding protein A): enables, IEA; IBA
- Purb (purine rich element binding protein B): enables, IDA PMID:15282343; IEA; IBA
- Purg (purine-rich element binding protein G): enables, IEA; IBA
- Rara (retinoic acid receptor, alpha): enables, IDA (has input Csn3) PMID:23613978; IDA (has input Rarb) PMID:1655807; IEA; ISO
- Rarb (retinoic acid receptor, beta): enables, IDA (has input Rarb) PMID:1655807; IEA
- Rarg (retinoic acid receptor, gamma): enables, IDA (has input Rarb) PMID:1655807; IEA
- Rbpjl (recombination signal binding protein for immunoglobulin kappa J region-like): enables, IDA PMID:9111338
- Rela (Rela proto-oncogene, NFKB subunit): enables, IDA PMID:21402781; IEA; ISO; ISO PMID:7959007
- Rfx2 (regulatory factor X, 2 (influences HLA class II expression)): enables, IMP PMID:8289803
- Rfxank (regulatory factor X-associated ankyrin-containing protein): contributes to, IEA
- Rfxap (regulatory factor X-associated protein): contributes to, IEA
- Rora (RAR-related orphan receptor alpha): enables, IEA; ISO PMID:19955433
- Rps3 (ribosomal protein S3): contributes to, ISO
- Runx3 (runt related transcription factor 3): enables, IDA (occurs in dental pulp) PMID:17352693
- Rxrb (retinoid X receptor beta): enables, IDA PMID:7831303; IEA; ISO
- Rxrg (retinoid X receptor gamma): enables, IDA PMID:7831303
- Satb2 (special AT-rich sequence binding protein 2): enables, IDA (has input Ibsp) PMID:16751105; IEA; ISO
- Smad3 (SMAD family member 3): enables, IDA (has input Foxp3; occurs in induced T-regulatory cell; has input Lgals9; occurs in induced T-regulatory cell) PMID:25065622; ISO; IEA
- Smad4 (SMAD family member 4): enables, IGI with UniProtKB:P43694 PMID:21330551; IDA PMID:21724602
- Smad5 (SMAD family member 5): enables, IDA (has input Id1) PMID:11729207
- Smarca4 (SWI/SNF related, matrix associated, actin dependent regulator of chromatin, subfamily a, member 4): enables, IDA PMID:20176728
- Snai1 (snail family zinc finger 1): enables, IDA PMID:12917416; IEA; ISO
- Snai3 (snail family zinc finger 3): enables, IDA PMID:10606664
- Sohlh1 (spermatogenesis and oogenesis specific basic helix-loop-helix 1): enables, IDA PMID:22328502
- Sohlh2 (spermatogenesis and oogenesis specific basic helix-loop-helix 2): enables, IDA PMID:22328502
- Sox13 (SRY (sex determining region Y)-box 13): enables, IDA PMID:9524265
- Sp5 (trans-acting transcription factor 5): enables, IDA PMID:11071760
- Suv39h1 (suppressor of variegation 3-9 1): enables, IDA PMID:21402781
- Suv39h2 (suppressor of variegation 3-9 2): enables, IDA PMID:21402781
- Tbx20 (T-box 20): enables, IDA PMID:14550786; IEA; ISO
- Tbx5 (T-box 5): enables, IDA PMID:14550786
- Tcf4 (transcription factor 4): enables, IMP PMID:25620640
- Tfap2a (transcription factor AP-2, alpha): enables, IDA PMID:9858544; IBA
- Tfap2c (transcription factor AP-2, gamma): enables, IDA PMID:20176728; IBA
- Tfap2d (transcription factor AP-2, delta): enables, IDA PMID:21858141; IBA
- Tfcp2l1 (transcription factor CP2-like 1): enables, IDA (has input Hba-a1) PMID:20661472
- Tfdp1 (transcription factor Dp 1): contributes to, IBA; IEA; ISO
- Tfdp2 (transcription factor Dp 2): contributes to, IBA; ISO
- Thap11 (THAP domain containing 11): enables, IMP PMID:26876175
- Trp53 (transformation related protein 53): enables, IDA PMID:22897442
- Twist2 (twist basic helix-loop-helix transcription factor 2): enables, IEA; IBA
- Xbp1 (X-box binding protein 1): enables, IDA (part of endoplasmic reticulum unfolded protein response) PMID:20955178; IBA; ISO
- Ybx3 (Y box protein 3): enables, IDA PMID:17934523
- Zbed4 (zinc finger, BED type containing 4): enables, IDA PMID:22693546
- Zfp13 (zinc finger protein 13): enables, IDA (has input NCBI_Gene:360463) PMID:20231359
- Zic1 (zinc finger protein of the cerebellum 1): enables, IDA PMID:18298960; IEA
- Zic2 (zinc finger protein of the cerebellum 2): enables, IDA PMID:18298960; IEA
- Zic3 (zinc finger protein of the cerebellum 3): enables, IDA PMID:18298960; IEA
- Zic4 (zinc finger protein of the cerebellum 4): enables, IDA PMID:18298960; IEA
- Zic5 (zinc finger protein of the cerebellum 5): enables, IDA PMID:18298960; IEA

Genes annotated directly: enables, IBA (102):
2610008E11Rik, A430033K04Rik, Alx3, Arx, Ascl1, Atf4, AU041133, Barhl1, Barhl2, Barx1, Bbx, Bhlha9, Cdx1, Cdx2, Cdx4, Cic, Drgx, Duxf1, Duxf3, Figla, Gbx1, Gm10033, Gm14322, Gm14325, Gm14401,
Gm14444, Gm45871, Gm4924, Hand1, Hif3a, Hmx2, Hoxb8, Hoxc8, Isx, Lhx1, Lhx2, Lhx3, Lhx4, Lhx5, Lhx6, Lhx8, Lhx9, Msc, Msx3, Nfxl1, Npas1, Npas3, Osr1, Peg3, Rb1,
Rbak, Rbl1, Rbl2, Rhox13, Scx, Sim1, Sim2, Stox2, Tcf15, Tcf21, Tcf23, Tcf24, Tfap2b, Tfap2e, Twist1, Zbed3, Zbtb17, Zbtb41, Zbtb46, Zfp105, Zfp120, Zfp146, Zfp169, Zfp266, Zfp275,
Zfp322a, Zfp329, Zfp37, Zfp383, Zfp384, Zfp41, Zfp46, Zfp558, Zfp582, Zfp597, Zfp626, Zfp641, Zfp672, Zfp69, Zfp784, Zfp81, Zfp811, Zfp825, Zfp882, Zfp90, Zfp931, Zfp949, Zfp952, Zfp955b, Zfp961,
Zfp963, Zfp971

Genes annotated directly: enables, ISO (27):
Actn4 Atxn3 Creb3l3 Egr4 Eno1 Esx1 Foxd3 Lef1 Mlx Mlxip Nanog Ncoa3 Ncor1 Nfatc1 Nme1 Nr1i3 Nr2c2 Plagl1 Runx1 Sall2 Sp1 St18 Stat1 Tbx22 Usf3
Zfp512b Zhx3

Genes annotated directly: enables, IEA; ISO (52):
Satb1, Hinfp, Hsf2, Nhlh1, Prdm2, Pbx2, Scrt1, Etv6, Foxf2, E4f1, Nr1h4, Ikzf5, Hoxb1, Nr5a1, Macroh2a2, Hoxd9, Stat6, Zbtb5, Gli1, Snai2, Etv5, Srebf1, Foxc2, Hoxd3, Klf15,
Myod1, Mef2d, Crem, Atf2, Nr1i2, Gli3, Hoxc10, Hoxd4, Mnt, Deaf1, Irf1, Vsx2, Rfx6, Foxf1, Atf3, Macroh2a1, Dbp, Gata1, Ar, Irf2, Zbtb4, Rreb1, Otp, Foxc1, Dach1,
Nfil3, Atf1

Genes annotated directly: enables, IBA; IEA; ISO (13):
Aire, Alx1, Atf5, Barx2, Crebrf, Hand2, Hif1a, Hoxd8, Nfx1, Phox2a, Phox2b, Stox1, Vezf1

Genes annotated directly: enables, IEA (4):
- Rfx5 (regulatory factor X, 5 (influences HLA class II expression))
- Mef2b (myocyte enhancer factor 2B)
- Gli2 (GLI-Kruppel family member GLI2)
- Nkx2-4 (NK2 homeobox 4)

Genes annotated directly: contributes to, IEA; ISO (5):
E2f2 E2f3 E2f6 Max Mxi1

Genes annotated directly: enables, ISO; IEA (5):
- Myt1l (myelin transcription factor 1-like)
- Ncoa1 (nuclear receptor coactivator 1)
- Nr3c1 (nuclear receptor subfamily 3, group C, member 1)
- Rxra (retinoid X receptor alpha)
- Sp3 (trans-acting transcription factor 3)

Genes annotated directly: enables, IBA; ISO (7):
Casz1 Cdc5l Cdc5lrt8 Cdc5lrt9 Foxm1 Trps1 Zbtb10

Complexes and other annotated entities (13):
- beta1-catenin - LEF1 complex: enables, IPI PMID:16936075
- bZIP transcription factor complex, Atf1-Atf4: enables, IPI PMID:12871976
- bZIP transcription factor complex, Atf4-Creb1: enables, IPI PMID:12871976
- bZIP transcription factor complex, Cebpb-Cebpb: enables, IPI PMID:17264204
- c-Myb-C/EBPbeta complex: enables, EXP PMID:11792321
- General transcription factor complex TFIID, Taf4b variant: enables, ISS
- PXR-NCOA1 activated nuclear receptor complex: enables, NAS PMID:12909012
- RARalpha-NCOA1 activated retinoic acid receptor complex: enables, NAS PMID:19917671
- RARalpha-NCOA2 activated retinoic acid receptor complex: enables, NAS PMID:19917671
- RXRalpha-NCOA1 activated retinoic acid receptor complex: enables, NAS PMID:19917671
- RXRalpha-NCOA2 activated retinoic acid receptor complex: enables, NAS PMID:19917671
- SMARCA3 - Annexin A2 - S100-A10 complex: enables, IDA PMID:23415230
- YAP1-TEAD1 transcription factor complex: enables, IDA PMID:11358867

Identifier: GO:0000977
Parent terms: is a transcription cis-regulatory region binding
Child terms with annotated genes: RNA polymerase II cis-regulatory region sequence-specific DNA binding (994); RNA polymerase II core promoter sequence-specific DNA binding (23); RNA polymerase II intronic transcription regulatory region sequence-specific DNA binding (10)
